Set: NDUFB6
Species: Homo sapiens
Database: Enrichr library BioPlex 2017
Set type: proteins that physically interact with the named protein or belong to its complex
Resource: http://bioplex.hms.harvard.edu/

Genes (10):
FUT1 GALNT6 NDUFA8 NDUFB11 NDUFB5 NDUFS3 NDUFS6 NDUFS7 PON1 YIPF3
